Disease: Hypertensive Retinopathy
Species: Homo sapiens
Database: DisGeNET, all sources
UMLS: C0152132
Class: Disease or Syndrome

Score 0.1 to 0.3 (16):
DLST FH GDNF HSD11B2 MAX MDH2 RET SDHA SDHB SDHC SDHD VHL SLC25A11 KIF1B SDHAF2 TMEM127

Score below 0.1, mostly text-mined (8):
CTRL, DLD, EDN1, IKBKB, PSMB10, PSMD9, RAC1, ANO1
